GO term: pre-mRNA binding
Species: Aspergillus nidulans FGSC A4
Database: Gene Ontology annotations
Description: Binding to a pre-messenger RNA (pre-mRNA), an intermediate molecule between DNA and protein that may contain introns and, at least in part, encodes one or more proteins. Introns are removed from pre-mRNA to form a mRNA molecule.
Identifier: GO:0036002
Parent terms: is a RNA binding
Child terms with annotated genes: pre-mRNA 5'-splice site binding (3); pre-mRNA 3'-splice site binding (3); pre-mRNA branch point binding (1); pre-mRNA intronic binding (1)
Aspect: molecular function
Evidence codes: IBA biological aspect of ancestor; ISS sequence or structural similarity

Genes annotated directly (2):
- slt11 (protein slt11): enables, IBA
- cwc2 (protein cwc2): enables, IBA; ISS

Further genes annotated to more specific terms (8):
AN1951 ANIA_01635 ANIA_06082 ANIA_06526 ANIA_06681 ANIA_09362 bbp slu7
